distal myopathy
Drosophila melanogaster, Alliance of Genome Resources disease annotations

A muscular dystrophy that is characterized by predominant weakness and atrophy beginning in the feet and/or hands.

Identifier: DOID:11720
Synonyms: distal muscle weakness; distal muscular dystrophies; distal muscular dystrophy; distal myopathy, early-onset, autosomal dominant; distal myopathy, late hereditary; distal myopathy, Markesbery Griggs type
Parent terms: is a muscular dystrophy
Child terms with annotated genes: distal myopathy 1 (1); Miyoshi muscular dystrophy (2); distal myopathy with rimmed vacuoles (1); tibial muscular dystrophy (1); distal myopathy with anterior tibial onset (1); myofibrillar myopathy 9 (1); distal myopathy 3 (2); distal myopathy 4 (1)
Evidence codes: IEA electronic annotation

Associated genes (5):
- CG5001 (uncharacterized protein): implicated via orthology, IEA based on Dnajb4 (Mmu)
- DnaJ-1 (DnaJ-like-1): implicated via orthology, IEA based on Dnajb4 (Mmu)
- mfr (misfire): implicated via orthology, IEA based on Dysf (Mmu)
- Mhc (Myosin heavy chain): implicated, CEA (Mhc<10>|Mhc<K1728del>) PMID:29946036; CEA (Mhc<K1728del>) PMID:29946036; CEA (P{UAS-Mhc.K1728del}unspecified) PMID:29946036
- Zasp52 (Z band alternatively spliced PDZ-motif protein 52): implicated via orthology, IEA based on LDB3 (Hsa)

Further genes annotated to more specific terms (6):
Hrb87F, cher, CG6938, Hrb98DE, bt, ref(2)P
